# hsa-miR-4499

Organism: Homo sapiens
Source: Harmonizome dataset TargetScan Predicted Nonconserved microRNA Targets
Set type: microRNA
Association: target gene-microRNA associations predicted using nonconserved miRNA seed sequences
Measurement: association by computational motif search

Genes (372):
MS4A8, MAGEA4, MAGEA5P, MAGEA1, MAGEA2, FTH1, MS4A12, TNPO1, PAPOLG, SDE2, PM20D2, MAP3K19, LOC100533997, CKAP2, A2ML1, RPS6KA5, NEUROD4, MLLT10, MAGEA2B, UPP2, ZNF676, MLC1, KPNA4, DTHD1, NAMPT,
TACSTD2, ZNF566, TBC1D8, EXOC8, SERPINA1, C14orf119, ZNF264, ZNF345, SLC4A7, SIAH3, RGS3, XKR8, GPD2, SEC22C, ZNF415, LRRC75A, BBS10, RMP64, PTPRZ1, LRCH1, TMED2, EXOC4, SPIRE1, ZNF649, KDM4D,
ITGA7, SLC6A16, CNOT4, DIDO1, CLRN1, TRIM29, API5, ANKRD34B, SERPINB5, ITK, TPM1, SRSF8, SLCO3A1, FAM120AOS, CLTB, RBM27, FAM170A, RAB3GAP1, RNF20, DYNC2H1, SEC63, ZNF236, RSPO4, SLC35F5, NME9,
HCCS, CD274, DNAH12, IRF6, ARL14EP, PEX1, PHF20L1, LINC03040, RADX, DEPP1, ACAP2, TEC, PABIR3, TSLIG3B, PPP2CB, CKAP5, ZEB1, MRPL17, DGKE, GTF3C6, SECISBP2, RNF6, FTSJ3, CTSL, CCNDBP1,
SETD6, ERMAP, GABPA, MCTP2, H3C2, NMUR1, CNOT1, CDIN1, SAE1, ING3, PGM3, KCNK13, HBS1L, PCBP2, TRAF6, PGAM1, CDC42EP3, PATE4, CER1, KRT6B, ERMN, BTBD7, PAN3, SELENOF, ZNF549,
CHCHD4, PCYOX1, NAT8, RANBP17, SHC4, PTCHD1, PDCL, KCNA5, GREM1, SLC1A1, CENPE, PAIP1, PGAM4, ENTPD7, EML4, DIABLO, IP6K2, KBTBD2, TSPYL6, ZBTB41, ERN1, BTLA, URM1, RALYL, LMBRD2,
CHN2, MAGI3, RBM4, NWD2, CNTN2, UBE2V1, AVL9, ESR1, UQCRFS1, FAM216B, UBXN7, ZFAND1, ZFX, CDO1, PEDS1-UBE2V1, C10orf88, TMEM168, ZNF845, PTEN, LAMP2, LIPI, KIAA0825, LOC728392, HADH, SLC36A3,
SPG7, SRXN1, ABCC5, CYP4F3, NATD1, AIRIM, KLHL15, TSHZ1, S100A16, GABBR1, MDM4, REPS2, CRLS1, RRM2, ZNF10, C1QTNF3, TAF7, PKHD1, GOLGA6L10, LSS, GHR, GLS, MEGF11, BEND7, RUBCNL,
FKBP1A, SPECC1, SRL, TMEM209, PPIL1, PON1, GOLGA5, CEP170, DNAJC5B, AVPR1A, LRRC20, PHACTR4, DEPDC1B, LSM14A, FARP1, MAGEB4, ANGPT2, KCTD13, VEZT, REG3A, ZXDC, SASH3, ANKRA2, MORC4, CD55,
PRSS1, SMARCA5, PELI1, ORC6, CDC42BPB, BAG5, KBTBD7, PRCC, UFL1, ZNF135, CHAC2, FNBP4, WDR20, NANOG, VAX1, FAM76A, MLH3, CLGN, ABCG2, TBC1D8B, SPRY3, UBAP1, HYCC2, RHBDD2, PLP1,
FLG2, PDHA2, TOR1B, FSHB, COMMD1, SMG1, TRMT1L, LIMS3, SLC8A1, IPO7, ARMH4, DNHD1, FRAS1, CD2AP, HAGH, ZNF681, NAIP, GREB1, HORMAD2, CFAP65, ZNF229, KRTAP3-3, KIR2DL2, GFAP, ZNF324,
YWHAQ, KIR2DL1, SPATA6L, SLC19A2, EMC2, DOCK8-AS1, RBMS3, ZNF814, COA5, PRR23C, CATSPERT, LIMS4, PGRMC2, KRTAP7-1, UGT2A3, RBM41, USP46, PTPDC1, LPIN2, GAREM1, LIX1, BBS4, AZI2, EXD2, ZNF718,
ZNF880, FSHR, ZC2HC1A, TRUB1, MDH1B, GFM2, NECTIN1, ADM5, CLPB, TTPAL, DYNLT3, USP10, GJB4, G3BP1, METTL15, ZNF627, FBXL14, MTPAP, TIPARP, PITPNA, PLEKHG7, RRN3, PPP3CC, ARL15, PRKG1,
UTP11, TRAPPC2, TCF21, TBC1D12, DISC1, GRM8, PIGA, COL6A6, BEX5, ARID4B, ZNF667, YIPF6, ANKHD1-EIF4EBP3, CREBZF, ARPP21, EIF4EBP3, SSX2IP, RAB22A, NSD2, ARHGAP42, SLC17A5, ZNF224, MAN2C1, FRMD7, MR1,
ANAPC13, BACH2, NUDT4, SAP30L, RYBP, HPDL, USP20, XPNPEP1, ZNF586, KDM5B, RNASE2, METTL21A, OLR1, RABGAP1, EPHB2, AK9, MED23, ZNF619, SMC5, CLASP1, PRDX6, GBE1

Link: http://www.targetscan.org/cgi-bin/targetscan/vert_70/targetscan.cgi?mirg=hsa-miR-4499
